Organism: Homo sapiens
Source: Enrichr library CellMarker Augmented 2021
Set type: marker genes of a cell type
Resource: http://biocc.hrbmu.edu.cn/CellMarker/

Genes (9):
CD14, CD33, CEACAM8, FCGR3A, FCGR3B, FUT4, IL3RA, ITGAM, ITGAX

Gene list: CD16+ Dendritic cell:Peripheral Blood
